Cystitis
Homo sapiens, Comparative Toxicogenomics Database

Identifier: MESH:D003556

Therapeutic target genes (1):
- IL11 (interleukin 11): PMID 17980069

Marker or mechanism genes (3):
- RELA (RELA proto-oncogene, NF-kB subunit): PMID 22099998
- NGF (nerve growth factor): PMID 16889433
- POMC (proopiomelanocortin): PMID 1267567
